# URINARY ALBUMIN-TO-CREATININE RATIO IN DIABETES

Organism: Homo sapiens
Source: Enrichr library GWAS Catalog 2025
Set type: genes mapped to variants associated with a trait
Resource: https://www.ebi.ac.uk/gwas

Genes (10):
- KAZN (kazrin, periplakin interacting protein)
- RAB38 (RAB38, member RAS oncogene family)
- HS6ST1 (heparan sulfate 6-O-sulfotransferase 1)
- BCL11A (BCL11 transcription factor A)
- GCKR (glucokinase regulator)
- HPN (hepsin)
- CDH2 (cadherin 2)
- FOXP2 (forkhead box P2)
- FOXD2 (forkhead box D2)
- CUBN (cubilin)
